Organism: Danio rerio
Source: ZFIN single-gene phenotypes, by affected structure or process
Aspect: biological process

Genes whose perturbation gives this phenotype (1):
- chrna1 (cholinergic receptor nicotinic alpha 1 subunit): (decreased rate) chrna1<dtbn12/dtbn12> ZDB-PUB-121016-22

Further genes annotated to more specific terms (3):
atp1a1a.1 kcnh6a tmem161b

Phenotype: membrane repolarization
The process in which ions are transported across a membrane such that the membrane potential changes in the repolarizing direction, toward the steady state potential. For example, the repolarization during an action potential is from a positive membrane potential towards a negative resting potential.
Identifier: GO:0086009
Parent terms: is a regulation of membrane potential
Child terms with annotated genes: membrane repolarization during action potential (1); cardiac muscle cell membrane repolarization (3)
